GO term: 3'-phosphoadenosine 5'-phosphosulfate biosynthetic process
Species: Xenopus laevis
Database: Gene Ontology annotations
Description: The chemical reactions and pathways resulting in the formation of 3'-phosphoadenosine 5'-phosphosulfate, a naturally occurring mixed anhydride. It is an intermediate in the formation of a variety of sulfo compounds in biological systems.
Identifier: GO:0050428
Synonyms: 3'-phosphoadenosine 5'-phosphosulfate anabolism; 3'-phosphoadenosine 5'-phosphosulfate biosynthesis; 3'-phosphoadenosine 5'-phosphosulfate formation; 3'-phosphoadenosine 5'-phosphosulfate synthesis; 3'-phosphoadenosine 5'-phosphosulphate biosynthesis; 3'-phosphoadenosine 5'-phosphosulphate biosynthetic process
Parent terms: is a purine ribonucleotide biosynthetic process; is a purine ribonucleoside bisphosphate biosynthetic process; is a sulfur compound biosynthetic process; is a 3'-phosphoadenosine 5'-phosphosulfate metabolic process
Aspect: biological process
Evidence codes: IEA electronic annotation

Genes annotated directly (2):
- papss2.S (3'-phosphoadenosine 5'-phosphosulfate synthase 2 S homeolog): acts upstream of or within, IEA
- papss1.L (3'-phosphoadenosine 5'-phosphosulfate synthase 1 L homeolog): acts upstream of or within, IEA
